NBPF19 (Homo sapiens): relations recorded in curated interaction databases

NBPF19 interacts with ADAM12 (BioGRID) [PMID 32296183]; ADAMTSL4 (BioGRID) [PMID 32296183]; AGXT (BioGRID) [PMID 32296183]; ALDH16A1 (BioGRID) [PMID 32296183]; ALPP (BioGRID) [PMID 32296183]; ANKS1A (BioGRID) [PMID 32296183]; AQP1 (BioGRID) [PMID 32296183]; ATG9A (BioGRID) [PMID 32296183]; ATP5F1D (BioGRID) [PMID 32296183]; BCAM (BioGRID) [PMID 32296183]; BMP7 (BioGRID) [PMID 32296183]; BRME1 (BioGRID) [PMID 32296183]; CARHSP1 (BioGRID) [PMID 32296183]; CATSPER1 (BioGRID) [PMID 32296183]; CCER1 (BioGRID) [PMID 32296183]; CD164 (BioGRID) [PMID 32296183]; CELF5 (BioGRID) [PMID 32296183]; CERK (BioGRID) [PMID 32296183]; CHCHD3 (BioGRID) [PMID 32296183]; CHIC2 (BioGRID) [PMID 32296183]; CHRD (BioGRID) [PMID 32296183]; CHRNG (BioGRID) [PMID 32296183]; CNNM3 (BioGRID) [PMID 32296183]; COL8A1 (BioGRID) [PMID 32296183]; CREB5 (BioGRID) [PMID 32296183].
NBPF19 interacts with CRH (BioGRID) [PMID 32296183]; CRY2 (BioGRID) [PMID 32296183]; CST2 (BioGRID) [PMID 32296183]; CST9L (BioGRID) [PMID 32296183]; CTNNBIP1 (BioGRID) [PMID 32296183]; CTSZ (BioGRID) [PMID 32296183]; CXCL16 (BioGRID) [PMID 32296183]; CYP21A2 (BioGRID) [PMID 32296183]; CYSRT1 (BioGRID) [PMID 32296183]; DAGLB (BioGRID) [PMID 32296183]; DALRD3 (BioGRID) [PMID 32296183]; DBH (BioGRID) [PMID 32296183]; DGKQ (BioGRID) [PMID 32296183]; DHRS1 (BioGRID) [PMID 32296183]; DMRT3 (BioGRID) [PMID 32296183]; DOCK2 (BioGRID) [PMID 32296183]; DRD5 (BioGRID) [PMID 32296183]; EMC7 (BioGRID) [PMID 32296183]; F10 (BioGRID) [PMID 32296183]; FADS2 (BioGRID) [PMID 32296183]; FAM221A (BioGRID) [PMID 32296183]; FAM90A1 (BioGRID) [PMID 32296183]; FBXW5 (BioGRID) [PMID 32296183]; FRS3 (BioGRID) [PMID 32296183]; FTHL17 (BioGRID) [PMID 32296183].
NBPF19 interacts with FZD10 (BioGRID) [PMID 32296183]; GARIN6 (BioGRID) [PMID 32296183]; GLP1R (BioGRID) [PMID 32296183]; GLYAT (BioGRID) [PMID 32296183]; GNE (BioGRID) [PMID 32296183]; GSTP1 (BioGRID) [PMID 32296183]; HAPLN2 (BioGRID) [PMID 32296183]; HBA1 (BioGRID) [PMID 32296183]; HBA2 (BioGRID) [PMID 32296183]; HBZ (BioGRID) [PMID 32296183]; HCK (BioGRID) [PMID 32296183]; HHEX (BioGRID) [PMID 32296183]; HOXA1 (BioGRID) [PMID 32296183]; HOXB9 (BioGRID) [PMID 32296183]; HOXC8 (BioGRID) [PMID 32296183]; HPCAL1 (BioGRID) [PMID 32296183]; HSPA12B (BioGRID) [PMID 32296183]; ICAM4 (BioGRID) [PMID 32296183]; IL10 (BioGRID) [PMID 32296183]; INO80B (BioGRID) [PMID 32296183]; INS (BioGRID) [PMID 32296183]; ITGB2 (BioGRID) [PMID 32296183]; ITGB4 (BioGRID) [PMID 32296183]; ITGB5 (BioGRID) [PMID 32296183]; JOSD1 (BioGRID) [PMID 32296183].
NBPF19 interacts with KCNS2 (BioGRID) [PMID 32296183]; KCTD15 (BioGRID) [PMID 32296183]; KLHL38 (BioGRID) [PMID 32296183]; KLK8 (BioGRID) [PMID 32296183]; KPRP (BioGRID) [PMID 32296183]; KRT83 (BioGRID) [PMID 32296183]; KRTAP10-1 (BioGRID) [PMID 32296183]; KRTAP10-10 (BioGRID) [PMID 32296183]; KRTAP10-5 (BioGRID) [PMID 32296183]; KRTAP10-8 (BioGRID) [PMID 32296183]; KRTAP10-9 (BioGRID) [PMID 32296183]; KRTAP12-1 (BioGRID) [PMID 32296183]; KRTAP12-2 (BioGRID) [PMID 32296183]; KRTAP12-3 (BioGRID) [PMID 32296183]; KRTAP12-4 (BioGRID) [PMID 32296183]; KRTAP13-2 (BioGRID) [PMID 32296183]; KRTAP13-3 (BioGRID) [PMID 32296183]; KRTAP13-4 (BioGRID) [PMID 32296183]; KRTAP2-3 (BioGRID) [PMID 32296183]; KRTAP2-4 (BioGRID) [PMID 32296183]; KRTAP26-1 (BioGRID) [PMID 32296183]; KRTAP4-11 (BioGRID) [PMID 32296183]; KRTAP4-2 (BioGRID) [PMID 32296183]; KRTAP4-4 (BioGRID) [PMID 32296183]; KRTAP4-5 (BioGRID) [PMID 32296183].
NBPF19 interacts with KRTAP5-11 (BioGRID) [PMID 32296183]; KRTAP5-3 (BioGRID) [PMID 32296183]; KRTAP5-4 (BioGRID) [PMID 32296183]; KRTAP5-6 (BioGRID) [PMID 32296183]; KRTAP5-9 (BioGRID) [PMID 32296183]; KRTAP9-2 (BioGRID) [PMID 32296183]; KRTAP9-3 (BioGRID) [PMID 32296183]; KRTAP9-8 (BioGRID) [PMID 32296183]; LCE1A (BioGRID) [PMID 32296183]; LCE1B (BioGRID) [PMID 32296183]; LCE1D (BioGRID) [PMID 32296183]; LCE1E (BioGRID) [PMID 32296183]; LCE1F (BioGRID) [PMID 32296183]; LCE2B (BioGRID) [PMID 32296183]; LCE2C (BioGRID) [PMID 32296183]; LCE2D (BioGRID) [PMID 32296183]; LCE3A (BioGRID) [PMID 32296183]; LCE3C (BioGRID) [PMID 32296183]; LCE3D (BioGRID) [PMID 32296183]; LCE3E (BioGRID) [PMID 32296183]; LCE4A (BioGRID) [PMID 32296183]; LCE5A (BioGRID) [PMID 32296183]; LMNTD2 (BioGRID) [PMID 32296183]; LNX1 (BioGRID) [PMID 32296183]; LRFN4 (BioGRID) [PMID 32296183].
NBPF19 interacts with LYVE1 (BioGRID) [PMID 32296183]; MACO1 (BioGRID) [PMID 32296183]; MAPKBP1 (BioGRID) [PMID 32296183]; MELTF (BioGRID) [PMID 32296183]; MFSD13A (BioGRID) [PMID 32296183]; MOS (BioGRID) [PMID 32296183]; MRGBP (BioGRID) [PMID 32296183]; MRPL40 (BioGRID) [PMID 32296183]; MTA1 (BioGRID) [PMID 32296183]; MXD3 (BioGRID) [PMID 32296183]; MXI1 (BioGRID) [PMID 32296183]; MYO15B (BioGRID) [PMID 32296183]; MYPOP (BioGRID) [PMID 32296183]; NECTIN2 (BioGRID) [PMID 32296183]; NECTIN3 (BioGRID) [PMID 32296183]; NEDD9 (BioGRID) [PMID 32296183]; NMU (BioGRID) [PMID 32296183]; NPDC1 (BioGRID) [PMID 32296183]; NR1D2 (BioGRID) [PMID 32296183]; NTM (BioGRID) [PMID 32296183]; NTN4 (BioGRID) [PMID 32296183]; OLFM2 (BioGRID) [PMID 32296183]; OTX1 (BioGRID) [PMID 32296183]; P2RX4 (BioGRID) [PMID 32296183]; P2RX7 (BioGRID) [PMID 32296183].
NBPF19 interacts with P2RY6 (BioGRID) [PMID 32296183]; PCSK5 (BioGRID) [PMID 32296183]; PGAP6 (BioGRID) [PMID 32296183]; PHLDA1 (BioGRID) [PMID 32296183]; PIGS (BioGRID) [PMID 32296183]; PLEKHN1 (BioGRID) [PMID 32296183]; PRF1 (BioGRID) [PMID 32296183]; PRR35 (BioGRID) [PMID 32296183]; PSMA1 (BioGRID) [PMID 32296183]; PTK7 (BioGRID) [PMID 32296183]; PTPMT1 (BioGRID) [PMID 32296183]; PVR (BioGRID) [PMID 32296183]; R3HDM2 (BioGRID) [PMID 32296183]; RAB3IL1 (BioGRID) [PMID 32296183]; RAMP3 (BioGRID) [PMID 32296183]; RASD1 (BioGRID) [PMID 32296183]; RECK (BioGRID) [PMID 32296183]; RNF111 (BioGRID) [PMID 32296183]; RPS19BP1 (BioGRID) [PMID 32296183]; RTN4RL1 (BioGRID) [PMID 32296183]; SCNM1 (BioGRID) [PMID 32296183]; SEMA3B (BioGRID) [PMID 32296183]; SEMA4C (BioGRID) [PMID 32296183]; SHFL (BioGRID) [PMID 32296183]; SLC22A5 (BioGRID) [PMID 32296183].
NBPF19 interacts with SLC23A1 (BioGRID) [PMID 32296183]; SLC43A2 (BioGRID) [PMID 32296183]; SLC5A5 (BioGRID) [PMID 32296183]; SLC6A20 (BioGRID) [PMID 32296183]; SMCP (BioGRID) [PMID 32296183]; SPATA24 (BioGRID) [PMID 32296183]; SPATA8 (BioGRID) [PMID 32296183]; SPG7 (BioGRID) [PMID 32296183]; SPPL2C (BioGRID) [PMID 32296183]; SPRY1 (BioGRID) [PMID 32296183]; STAC (BioGRID) [PMID 32296183]; STK16 (BioGRID) [PMID 32296183]; TAPBPL (BioGRID) [PMID 32296183]; TCAF1 (BioGRID) [PMID 32296183]; THAP7 (BioGRID) [PMID 32296183]; TLE5 (BioGRID) [PMID 32296183]; TMEFF2 (BioGRID) [PMID 32296183]; TMEM150A (BioGRID) [PMID 32296183]; TMEM276 (BioGRID) [PMID 32296183]; TMIE (BioGRID) [PMID 32296183]; TNIP3 (BioGRID) [PMID 32296183]; TNS2 (BioGRID) [PMID 32296183]; TRAPPC14 (BioGRID) [PMID 32296183]; TRIM25 (BioGRID) [PMID 29117863]; TRIM31 (BioGRID) [PMID 34650049].
NBPF19 interacts with TRIM42 (BioGRID) [PMID 32296183]; TROAP (BioGRID) [PMID 32296183]; TSPAN4 (BioGRID) [PMID 32296183]; TTPA (BioGRID) [PMID 32296183]; UTP23 (BioGRID) [PMID 32296183]; UXT (BioGRID) [PMID 32296183]; VASN (BioGRID) [PMID 32296183]; WDR25 (BioGRID) [PMID 32296183]; ZDHHC1 (BioGRID) [PMID 32296183]; ZFTRAF1 (BioGRID) [PMID 32296183]; ZNF124 (BioGRID) [PMID 32296183]; ZNF319 (BioGRID) [PMID 32296183]; ZNF330 (BioGRID) [PMID 32296183]; ZNF408 (BioGRID) [PMID 32296183]; ZNF414 (BioGRID) [PMID 32296183]; ZNF417 (BioGRID) [PMID 32296183]; ZNF440 (BioGRID) [PMID 32296183]; ZNF446 (BioGRID) [PMID 32296183]; ZNF497 (BioGRID) [PMID 32296183]; ZNF580 (BioGRID) [PMID 32296183]; ZNF581 (BioGRID) [PMID 32296183]; ZNF587 (BioGRID) [PMID 32296183]; ZNF648 (BioGRID) [PMID 32296183]; ZNF672 (BioGRID) [PMID 32296183]; ZNF786 (BioGRID) [PMID 32296183].
NBPF19 interacts with ZNF837 (BioGRID) [PMID 32296183].